Transcription factor: TRERF1 (transcriptional regulating factor 1)
Species: Homo sapiens
Database: ChEA3 tissue library, cervix
Content: genes co-expressed with the factor in samples of this tissue

Co-expressed genes (300):
PIAS3, ARAP3, SH3RF2, ABHD12, EHBP1L1, CTD-2583A14.11, CYB561, PPM1J, PACSIN2, LAMP1, MDC1, CTSZ, REPS1, SYT7, ENTPD6, BAZ2A, TMEM63B, SEMA3F, PCYOX1L, HDLBP, ASB1, BICD2, CANT1, BCORL1, MT-ND4L,
MAP7D1, USB1, MT-ND2, SH3RF1, ELFN2, ENTPD2, GALNT10, COL4A1, UNC5A, DGKA, MT-ND3, VWA3B, ACO2, SLC39A11, NPY4R, TSPAN13, CDH24, C22orf23, EPB41L2, TTLL11, SLC43A3, NXPH4, ELOVL3, RTKN, MT-ND6,
PORCN, ISM1, PRCD, LPAR2, DDR1, EVI5L, RRBP1, SIX1, KDM1B, WDR37, FANCE, ZBED4, IKBKE, MICAL2, ADGRL1, SHC1, P2RY2, HOXC4, SCNN1A, TMEM184B, OLFM2, SYPL2, ZDHHC5, CALM3, P3H2,
TGFBRAP1, CKMT1A, TOX2, ROGDI, RP11-446E24.4, KDELR1, FOXJ2, BCL9, DCAF7, RPS6KA1, KLHL36, NONOP2, SUFU, PGM2, PDLIM1, SLC7A5, AP2M1, APMAP, RP11-77K12.1, ACER2, RGS14, ZDHHC3, FBXO41, NPY4R2, IPO13,
NDST1, DRAP1, TECRP1, BAK1, CNOT12, LDB1, NEFH, SYNGAP1, IGSF8, DNMT3B, ESPNP, AFAP1L1, MAMDC2, CRABP2, SDR16C5, BPIFA2, L1CAM, MFN2, TRIM3, SEMA7A, DOCK9, GBF1, BLCAP, ITGA3, CTC-435M10.3,
TSLIG3A, TRIM46, ATP2A1, GNAS, PREP, ABCG4, IGF2BP1, S1PR5, CDCA8, WNT9A, CKMT1B, MT-ND4, CDK20, PLXNB2, COL4A2, SLC38A12, INMT-MINDY4, RP11-752P2.2, CDK18, GAPDHP70, BPIFB4, TUBB8, GAS2L1P2, DISP1, SLC4A9,
KIF13A, TSPAN1, SYMPK, HMCES, MAGEA12, RP11-544O24.2, AC023491.2, RIMS3, COX6A1P2, FAM222B, LAMB2, MMP28, PXN, RP11-108O10.8, FAM168A, CPT1B, AP2B1, COQ2, PMEPA1, KIFC1, AP1S1, C9orf152, PRPF40B, FBLN2, PSMD2,
POFUT2, CH507-396I9.7, TACC3, PTPN20, BORA, CNOT3, ELOVL1, ABCC11, AP1M2, FNTB, MT-ND5, CRIP2, PRSS16, ANO7L1, AGPAT3, DAB2IP, CHAD, PTPRZ1, AGPAT1, MMP15, AC093162.5, RAG1, FAM219A, CCDC9B, GAPDHP38,
CTB-102L5.4, FIGN, RP11-432N13.2, AC004556.1, LAMB3, UBTD1, PPARD, SERTAD2, SLC34A1, CDC20P1, TAF5L, VPREB3, FAM220CP, DENND10P1, TBC1D22B, POLR3G, CGN, HES2, FAH, ACTR2, AP3D1, RPL24P7, MARK4, IGSF9, PTPRF,
CDC20, CARD19, PPP1R3D, MCC, BSG, CD70, TMBIM1, HMGXB3, SLC2A9, CTSV, MYO5B, RP5-875O13.7, CA11, PSD2, PCDH1, GPR39, COPG1, CRKL, ENPP5, KIAA1217, ATP6V1G2-DDX39B, MINK1, TMED8, TJP2, RP5-874C20.8,
SLC9A1, ALDH4A1, MBOAT2, HOXD10, NPTX1, PRRC2A, MYOM2, TPX2, ITGA6, ZHX3, TBC1D2, CTNND1, HNRNPUL1, GPC2, BCL7A, SEC14L1P1, GAS2L2, HNRNPUL2, SLC4A11, OAF, RP11-16E18.1, KLRG2, PTPN1, CKAP2L, CSAG4,
TOMM40L, CDK6, MTFR2, GOT2P2, HDAC1, FZD6, SLC29A1, EFEMP1, FDXR, GUCA1B, RP1-317E23.6, LAMA1, PROSER1, STK35, ST6GAL1, AFAP1L2, GLI1, ARL4D, ANKRD52, IGLVIVOR22-1, PABPC1L, PRKD2, FAAH, FRRS1, SEPTIN8
